microRNA set: neural tube development (GO:0021915)
Species: Mus musculus
Database: miEAA, GO Annotations indirect mature

microRNAs (143):
mmu-let-7a-5p, mmu-let-7c-5p, mmu-let-7e-5p, mmu-miR-103-3p, mmu-miR-10a-5p, mmu-miR-10b-5p, mmu-miR-1192, mmu-miR-1195, mmu-miR-124-3p, mmu-miR-125a-5p, mmu-miR-125b-5p, mmu-miR-1264-3p, mmu-miR-128-3p, mmu-miR-130b-3p, mmu-miR-135a-5p, mmu-miR-135b-5p, mmu-miR-137-3p, mmu-miR-139-5p, mmu-miR-146a-3p, mmu-miR-146a-5p, mmu-miR-146b-5p, mmu-miR-149-5p, mmu-miR-150-5p, mmu-miR-155-5p, mmu-miR-15a-5p,
mmu-miR-17-5p, mmu-miR-181a-5p, mmu-miR-181b-5p, mmu-miR-181c-5p, mmu-miR-181d-5p, mmu-miR-183-5p, mmu-miR-186-5p, mmu-miR-188-3p, mmu-miR-1912-3p, mmu-miR-1930-5p, mmu-miR-1948-3p, mmu-miR-1950, mmu-miR-1955-5p, mmu-miR-19a-3p, mmu-miR-1a-3p, mmu-miR-200c-3p, mmu-miR-206-3p, mmu-miR-210-3p, mmu-miR-216b-5p, mmu-miR-219a-5p, mmu-miR-223-3p, mmu-miR-23a-3p, mmu-miR-23b-3p, mmu-miR-24-3p, mmu-miR-26a-5p,
mmu-miR-290a-5p, mmu-miR-292a-5p, mmu-miR-29b-2-5p, mmu-miR-301b-3p, mmu-miR-3057-3p, mmu-miR-3059-5p, mmu-miR-3064-5p, mmu-miR-3065-5p, mmu-miR-3076-5p, mmu-miR-3085-3p, mmu-miR-3087-3p, mmu-miR-3089-5p, mmu-miR-3090-3p, mmu-miR-3093-5p, mmu-miR-3097-3p, mmu-miR-30e-5p, mmu-miR-324-3p, mmu-miR-329-3p, mmu-miR-335-3p, mmu-miR-337-3p, mmu-miR-338-3p, mmu-miR-338-5p, mmu-miR-339-5p, mmu-miR-342-3p, mmu-miR-344d-3p,
mmu-miR-344e-3p, mmu-miR-3470a, mmu-miR-3473c, mmu-miR-3473d, mmu-miR-34a-3p, mmu-miR-34a-5p, mmu-miR-34b-5p, mmu-miR-34c-5p, mmu-miR-351-5p, mmu-miR-362-3p, mmu-miR-362-5p, mmu-miR-363-5p, mmu-miR-370-3p, mmu-miR-374c-5p, mmu-miR-377-3p, mmu-miR-380-3p, mmu-miR-381-3p, mmu-miR-3963, mmu-miR-410-3p, mmu-miR-448-5p, mmu-miR-466d-5p, mmu-miR-466f-3p, mmu-miR-466h-5p, mmu-miR-466i-3p, mmu-miR-466i-5p,
mmu-miR-466j, mmu-miR-466k, mmu-miR-466l-3p, mmu-miR-466l-5p, mmu-miR-466m-5p, mmu-miR-466q, mmu-miR-467f, mmu-miR-470-5p, mmu-miR-491-5p, mmu-miR-493-3p, mmu-miR-495-3p, mmu-miR-501-5p, mmu-miR-504-5p, mmu-miR-5107-5p, mmu-miR-5110, mmu-miR-5135, mmu-miR-539-3p, mmu-miR-541-5p, mmu-miR-568, mmu-miR-590-3p, mmu-miR-665-3p, mmu-miR-668-3p, mmu-miR-669b-5p, mmu-miR-669c-3p, mmu-miR-669f-3p,
mmu-miR-669m-5p, mmu-miR-670-5p, mmu-miR-674-5p, mmu-miR-686, mmu-miR-687, mmu-miR-691, mmu-miR-694, mmu-miR-696, mmu-miR-703, mmu-miR-717, mmu-miR-758-3p, mmu-miR-762, mmu-miR-7a-5p, mmu-miR-7b-5p, mmu-miR-871-5p, mmu-miR-875-5p, mmu-miR-878-3p, mmu-miR-9-5p
